Phenotype: Seborrheic keratosis
Species: Homo sapiens
Database: Human Phenotype Ontology gene annotations
Description: A raised growth on the skin of older individuals. The lesion usually is initially light tan and may darken to dark brown or nearly black. The consistent feature of seborrheic keratoses is their waxy, pasted-on or stuck-on look.
Identifier: HP:0031287
Synonyms: Basal cell papilloma; Seborrheic verruca; Senile wart
Parent terms: is a Neoplasm of the skin

Genes with this phenotype in their diseases (3):
- ERCC4 (ERCC excision repair 4, endonuclease catalytic subunit): xeroderma pigmentosum group F (OMIM:278760)
- NTHL1 (nth like DNA glycosylase 1): NTHL1-related polyposis (ORPHA:454840, occasional)
- PIK3CA (phosphatidylinositol-4,5-bisphosphate 3-kinase catalytic subunit alpha): CLOVES syndrome (ORPHA:140944, occasional); seborrheic keratosis (OMIM:182000)
